Gene list: Creutzfeldt-Jakob Disease
Species: Homo sapiens
Database: Harmonizome dataset DisGeNET Gene-Disease Associations
Description: OMIM mapping confirmed by DO. [SN]. (Human Disease Ontology, DOID_11949)
Link: https://www.disgenet.org/browser/0/1/0/C0022336
Set type: disease
Association: gene-disease associations curated from genetic association studies
Measurement: genetic association by data aggregation from genome-wide association and other genetic association studies

Genes (127):
- AATF (apoptosis antagonizing transcription factor)
- ABCB1 (ATP binding cassette subfamily B member 1)
- ABCB6 (ATP binding cassette subfamily B member 6 (LAN blood group))
- ACHE (acetylcholinesterase (Yt blood group))
- ADAM10 (ADAM metallopeptidase domain 10)
- AHSA1 (activator of HSP90 ATPase activity 1)
- AHSP (alpha hemoglobin stabilizing protein)
- AIF1 (allograft inflammatory factor 1)
- AIMP2 (aminoacyl tRNA synthetase complex interacting multifunctional protein 2)
- ALB (albumin)
- ALDH1A1 (aldehyde dehydrogenase 1 family member A1)
- ALG1 (ALG1 chitobiosyldiphosphodolichol beta-mannosyltransferase)
- ALPI (alkaline phosphatase, intestinal)
- ALPP (alkaline phosphatase, placental)
- AMT (aminomethyltransferase)
- APOE (apolipoprotein E)
- APP (amyloid beta precursor protein)
- AQP1 (aquaporin 1 (Colton blood group))
- AQP4 (aquaporin 4)
- ARF1 (ARF GTPase 1)
- ATF2 (activating transcription factor 2)
- ATF4 (activating transcription factor 4)
- ATF6 (activating transcription factor 6)
- ATXN2 (ataxin 2)
- BACE1 (beta-secretase 1)
- BMP4 (bone morphogenetic protein 4)
- BMP5 (bone morphogenetic protein 5)
- C4BPA (complement component 4 binding protein alpha)
- CARD14 (caspase recruitment domain family member 14)
- CASP3 (caspase 3)
- CBLL2 (Cbl proto-oncogene like 2)
- CBS (cystathionine beta-synthase)
- CD47 (CD47 molecule)
- CD68 (CD68 molecule)
- CFTR (CF transmembrane conductance regulator)
- CHGA (chromogranin A)
- CHGB (chromogranin B)
- CHI3L1 (chitinase 3 like 1)
- CHIT1 (chitinase 1)
- CPED1 (cadherin like and PC-esterase domain containing 1)
- CREB1 (cAMP responsive element binding protein 1)
- CRK (CRK proto-oncogene, adaptor protein)
- CRYAB (crystallin alpha B)
- CSF2 (colony stimulating factor 2)
- CST7 (cystatin F)
- CTSD (cathepsin D)
- CYBB (cytochrome b-245 beta chain)
- DHX16 (DEAH-box helicase 16)
- EIF2AK2 (eukaryotic translation initiation factor 2 alpha kinase 2)
- ENO2 (enolase 2)
- GFAP (glial fibrillary acidic protein)
- GH1 (growth hormone 1)
- GPI (glucose-6-phosphate isomerase)
- GRAP2 (GRB2 related adaptor protein 2)
- GRN (granulin precursor)
- H4C4 (H4 clustered histone 4)
- HECTD2 (HECT domain E3 ubiquitin protein ligase 2)
- HLA-DQB1 (major histocompatibility complex, class II, DQ beta 1)
- HSPA4 (heat shock protein family A (Hsp70) member 4)
- HTT (huntingtin)
- IAPP (islet amyloid polypeptide)
- IL1A (interleukin 1 alpha)
- IL1B (interleukin 1 beta)
- KLRC2 (killer cell lectin like receptor C2)
- KRT73 (keratin 73)
- LAMC2 (laminin subunit gamma 2)
- LY6E (lymphocyte antigen 6 family member E)
- MAGT1 (magnesium transporter 1)
- MAPK1 (mitogen-activated protein kinase 1)
- MAPK14 (mitogen-activated protein kinase 14)
- MAPK3 (mitogen-activated protein kinase 3)
- MAPT (microtubule associated protein tau)
- MARK4 (microtubule affinity regulating kinase 4)
- MBP (myelin basic protein)
- MDH1 (malate dehydrogenase 1)
- MINDY4 (MINDY lysine 48 deubiquitinase 4)
- MT-CO1 (mitochondrially encoded cytochrome c oxidase I)
- MT-CO2 (mitochondrially encoded cytochrome c oxidase II)
- MT1A (metallothionein 1A)
- MT1B (metallothionein 1B)
- MT1E (metallothionein 1E)
- MT1F (metallothionein 1F)
- MT1G (metallothionein 1G)
- MT1H (metallothionein 1H)
- MT1M (metallothionein 1M)
- MT1X (metallothionein 1X)
- MT3 (metallothionein 3)
- MTMR7 (myotubularin related protein 7)
- MTNR1A (melatonin receptor 1A)
- MUL1 (mitochondrial E3 ubiquitin protein ligase 1)
- NEFL (neurofilament light chain)
- NES (nestin)
- NPAS2 (neuronal PAS domain protein 2)
- NRGN (neurogranin)
- OPTN (optineurin)
- PGAM1 (phosphoglycerate mutase 1)
- PLCXD3 (phosphatidylinositol specific phospholipase C X domain containing 3)
- POLDIP2 (DNA polymerase delta interacting protein 2)
- PRDX2 (peroxiredoxin 2)
- PRKN (parkin RBR E3 ubiquitin protein ligase)
- PRND (prion like protein doppel)
- PRNP (prion protein (Kanno blood group))
- PTGS1 (prostaglandin-endoperoxide synthase 1)
- PTGS2 (prostaglandin-endoperoxide synthase 2)
- RAB7A (RAB7A, member RAS oncogene family)
- RAB9A (RAB9A, member RAS oncogene family)
- RARB (retinoic acid receptor beta)
- RASA2 (RAS p21 protein activator 2)
- RELN (reelin)
- RGS7 (regulator of G protein signaling 7)
- RNF19A (ring finger protein 19A, RBR E3 ubiquitin protein ligase)
- S100B (S100 calcium binding protein B)
- SERPINF2 (serpin family F member 2)
- SNCA (synuclein alpha)
- SPRN (shadow of prion protein)
- SRD5A3 (steroid 5 alpha-reductase 3)
- STMN2 (stathmin 2)
- SUCLA2 (succinate-CoA ligase ADP-forming subunit beta)
- TMEM171 (transmembrane protein 171)
- TREM2 (triggering receptor expressed on myeloid cells 2)
- TSHZ1 (teashirt zinc finger homeobox 1)
- TSPO (translocator protein)
- TUBB2A (tubulin beta 2A class IIa)
- YWHAH (tyrosine 3-monooxygenase/tryptophan 5-monooxygenase activation protein eta)
- YWHAQ (tyrosine 3-monooxygenase/tryptophan 5-monooxygenase activation protein theta)
- ZBTB38 (zinc finger and BTB domain containing 38)
- ZIC4 (Zic family zinc finger 4)
